# RESVERATROL

Organism: Homo sapiens
Source: DGIdb

Targets (49):
- SIRT1 (sirtuin 1): DTC
- APP (amyloid beta precursor protein): DTC
- HSPB2 (heat shock protein family B (small) member 2): NCI
- AKT1 (AKT serine/threonine kinase 1): DTC
- MMP2 (matrix metallopeptidase 2): NCI
- BRCA1 (BRCA1 DNA repair associated): DTC
- NFKB1 (nuclear factor kappa B subunit 1): DTC
- CYP3A4 (cytochrome P450 family 3 subfamily A member 4): DTC
- BGLAP (bone gamma-carboxyglutamate protein): NCI
- HTT (huntingtin): DTC
- NFE2L2 (NFE2 like bZIP transcription factor 2): DTC
- BIRC5 (baculoviral IAP repeat containing 5): NCI
- CEL (carboxyl ester lipase): NCI
- SMN1 (survival of motor neuron 1, telomeric): DTC
- PIK3CA (phosphatidylinositol-4,5-bisphosphate 3-kinase catalytic subunit alpha): NCI
- CDK2 (cyclin dependent kinase 2): NCI
- ATAD5 (ATPase family AAA domain containing 5): DTC
- SLC2A4 (solute carrier family 2 member 4): NCI
- GFER (growth factor, augmenter of liver regeneration): DTC
- NFKB2 (nuclear factor kappa B subunit 2): DTC
- HGF (hepatocyte growth factor): NCI
- PDE4B (phosphodiesterase 4B): TdgClinicalTrial
- SMN2 (survival of motor neuron 2, centromeric): DTC
- POLK (DNA polymerase kappa): DTC
- DIABLO (diablo IAP-binding mitochondrial protein): NCI
- PRKCA (protein kinase C alpha): DTC
- HSD17B10 (hydroxysteroid 17-beta dehydrogenase 10): DTC
- PDE4D (phosphodiesterase 4D): TdgClinicalTrial
- TP53 (tumor protein p53): DTC
- TAS2R14 (taste 2 receptor member 14): agonist; GuideToPharmacology
- RIPK1 (receptor interacting serine/threonine kinase 1): NCI
- PTGS2 (prostaglandin-endoperoxide synthase 2): inhibitor; GuideToPharmacology
- PRKD1 (protein kinase D1): NCI
- PPARG (peroxisome proliferator activated receptor gamma): inhibitor; GuideToPharmacology
- HIF1A (hypoxia inducible factor 1 subunit alpha): DTC
- PECAM1 (platelet and endothelial cell adhesion molecule 1): NCI
- AR (androgen receptor): DTC
- MAPK14 (mitogen-activated protein kinase 14): NCI
- AHR (aryl hydrocarbon receptor): DTC
- MAPT (microtubule associated protein tau): DTC
- GSTP1 (glutathione S-transferase pi 1): NCI
- GDF15 (growth differentiation factor 15): NCI
- NPC1 (NPC intracellular cholesterol transporter 1): DTC
- RELA (RELA proto-oncogene, NF-kB subunit): DTC
- IL1B (interleukin 1 beta): NCI
- SLC2A3 (solute carrier family 2 member 3): DTC
- ESR1 (estrogen receptor 1): DTC
- FOXO3 (forkhead box O3): DTC
- EHMT2 (euchromatic histone lysine methyltransferase 2): DTC
